Organism: Homo sapiens
Source: DisGeNET, curated associations
Class: Disease or Syndrome

Associated genes (5):
- CYP27B1 (cytochrome P450 family 27 subfamily B member 1): score 0.30; CTD; 1 papers
- IL1A (interleukin 1 alpha): score 0.30; CTD; 1 papers
- IL1B (interleukin 1 beta): score 0.30; CTD; 1 papers
- IL6 (interleukin 6): score 0.30; CTD; 1 papers
- TNF (tumor necrosis factor): score 0.30; CTD; 1 papers

Disease: Polymyositis, Idiopathic
UMLS: C0554591
